ADP-ribose diphosphatase activity
Xenopus tropicalis, Gene Ontology annotations

Catalysis of the reaction: ADP-ribose + H2O = AMP + D-ribose 5-phosphate.

Identifier: GO:0047631
Synonyms: adenosine diphosphoribose pyrophosphatase activity; ADPR-PPase activity
Parent terms: is a pyrophosphatase activity
Aspect: molecular function
Evidence codes: IBA biological aspect of ancestor; IEA electronic annotation

Genes annotated directly (2):
- nudt6 (nudix hydrolase 6): enables, IBA
- trpm2 (transient receptor potential cation channel, subfamily M, member 2): enables, IEA

Genes annotated directly: enables, IEA; IBA (4):
adprm, adprm.2, nudt5, nudt9
